GO0050775 positive regulation of dendrite morphogenesis
Mus musculus, miEAA, miRWalk GO mature

microRNAs (16):
mmu-let-7b-5p, mmu-miR-124-3p, mmu-miR-149-5p, mmu-miR-15a-5p, mmu-miR-181a-5p, mmu-miR-184-3p, mmu-miR-190a-5p, mmu-miR-19b-3p, mmu-miR-26a-5p, mmu-miR-30e-5p, mmu-miR-34b-5p, mmu-miR-425-5p, mmu-miR-449a-5p, mmu-miR-541-5p, mmu-miR-7b-5p, mmu-miR-9-5p
